Disease: spermatogenic failure 55
Species: Homo sapiens
Database: Rat Genome Database disease ontology annotations
Description: A spermatogenic failure characterized by male infertility due to asthenozoospermia, with severely reduced sperm motility that has material basis in homozygous or compound heterozygous mutation in the SPAG17 gene on chromosome 1p12.
Identifier: DOID:0112337
Synonyms: SPAG17-RELATED CONDITION; SPGF55
Parent terms: is a autosomal recessive disease; is a spermatogenic failure
Evidence codes: IAGP association of genotype and phenotype

Genes annotated directly (1):
- SPAG17 (sperm associated antigen 17): IAGP from ClinVar; IAGP from OMIM; IAGP from ClinVar PMID:25741868
